hsa-miR-29b
Homo sapiens, Harmonizome dataset TargetScan Predicted Nonconserved microRNA Targets

Link: http://www.targetscan.org/cgi-bin/targetscan/vert_70/targetscan.cgi?mirg=hsa-miR-29b
Set type: microRNA
Association: target gene-microRNA associations predicted using nonconserved miRNA seed sequences
Measurement: association by computational motif search

Genes (171):
VGLL1, REDIC1, WDR41, RGS1, ARID1B, ZNF28, IQUB, CLEC2D, HNRNPUL1, DYM, MUC22, CLEC7A, DAZL, GABRP, AICDA, PRMT2, ULBP2, RNASEL, SLC9C1, PTPRJ, ING3, NAT1, BKGD, AKT2, IQCJ,
SEC23A, HBP1, SCML1, AUNIP, DNAJB7, SERPINB9, TICRR, WDR18, IBA57, HMGCS2, TNFRSF9, COL21A1, SLC37A1, SMS, ZNF658, RNASE13, P3H1, NPM3, RFXAP, ZNF716, ZNF468, GIT2, MYOD1, HORMAD1, C1orf74,
FAM3C, FCRLA, MORF4L1, ZNF577, SELENOH, NMI, CEACAM6, ZNF765, ZNF761, FEM1A, IL33R, SIRT1, BRD4, ZNF234, SFPQ, AIMP2, TEX35, C10orf55, WDR33, LRIT3, CCDC138, KDM5D, DVL3, TDRKH, PSMD7,
CLCN2, CCNF, HINT3, BIRC2, CLTC, ZNF37A, CCNI2, TM4SF20, CCDC81, PRY2, UMPS, PTPRK, MSANTD3-TMEFF1, OXNAD1, IL36RN, TBCEL, IMMP2L, TRIM31, PTAR1, MRPL17, TMEFF1, DUS2, TM4SF18, PRY, MMAA,
TIGD5, CFAP91, CNOT12, TUBD1, MUC7, POLDIP3, SMCO1, MS4A6A, TAF11, MAGOHB, HERC4, SPDL1, NIPSNAP3A, CRIPAK, FMO1, SPATA31D4, CEP152, ASPH, UBE2B, UQCR11, TAF5, TMEM141, ZNF148, SLC26A11, C2CD4A,
RGS16, UBA3, SMARCA2, TXNDC16, WHR1, SAMD13, TMPRSS3, THBS2, KLF11, CARD18, AIFM2, NIPSNAP3B, ZNF230, C2orf68, TCL1A, C9, ZNF382, ARHGAP42, GPR161, VWA5A, CCDC7, USP29, COX7A2L, TGDS, RAD1,
CR1, CDCP2, RTKN2, COXFA4, BRINP2, CORT, CENPS-CORT, ZNF783, RBBP9, PPIF, ERCC2, PPIA, REXO4, MAGEB1, CD93, SLC22A7, AFF2, SPINT1, CFAP65, HMGCLL1, ZKSCAN4
